abnormal adrenocortical cell morphology
Mus musculus (genes given as human orthologs), Harmonizome dataset MPO Gene-Phenotype Associations

any structural anomaly of the steroid hormone-producing cells of the cortex of the adrenal gland (Mammalian Phenotype Ontology, MP_0008291)

Link: http://www.informatics.jax.org/searches/Phat.cgi?id=MP:0008291
Set type: phenotype
Association: gene-phenotype associations from phenotyping studies of knockout mice
Measurement: association by various assays depending on phenotype

Genes (7):
DRD2, CYP11B1, SLC23A2, SOAT1, NR3C1, CYP11A1, PEX13
